meiotic recombination checkpoint signaling
Macaca mulatta, Gene Ontology annotations

A signaling process that contributes to a meiotic recombination checkpoint, that acts during late prophase I (pachytene) and prevents segregation of homologous chromosomes until recombination is completed, ensuring proper distribution of the genetic material to the gametes.

Identifier: GO:0051598
Synonyms: meiotic recombination checkpoint; pachytene checkpoint; signal transduction involved in meiotic recombination checkpoint
Parent terms: is a meiotic cell cycle checkpoint signaling; is a negative regulation of meiotic nuclear division
Aspect: biological process
Evidence codes: IBA biological aspect of ancestor; IEA electronic annotation

Genes annotated directly (4):
- HORMAD1 (HORMA domain containing 1): involved in, IBA; IEA
- HORMAD2 (HORMA domain containing 2): involved in, IBA
- TRIP13 (thyroid hormone receptor interactor 13): involved in, IBA
- RAD1 (RAD1 checkpoint DNA exonuclease): involved in, IEA
